Organism: Mus musculus
Source: Mouse Genome Informatics, Mammalian Phenotype annotations of single-gene genotypes

Genes whose perturbation gives this phenotype (3):
- Foxc1 (forkhead box C1): Foxc1<ch>/Foxc1<ch>
- Hdac8 (histone deacetylase 8): Hdac8<tm1.2Eno>/Y PMID:19605684; Hdac8<tm1.2Eno>/Hdac8<tm1.2Eno> PMID:19605684; Hdac8<tm1.2Eno>/Hdac8<+> PMID:19605684
- Pds5a (PDS5 cohesin associated factor A): Pds5a<tm1.1Alos>/Pds5a<tm1.1Alos> PMID:24141881

Phenotype: failure of intramembranous bone ossification
failure to initiate or a block in the process of the formation of bone in which osteoblasts secrete a collage-proteoglycan matrix that binds calcium salts and becomes calcified; intramembranous ossification is the way flat bones are formed
Identifier: MP:0008276
Parent terms: is a abnormal intramembranous bone ossification; is a failure of bone ossification
